# Congenital central hypoventilation

Organism: Homo sapiens
Source: Enrichr library DisGeNET
Set type: genes associated with a disease
Resource: https://www.disgenet.org

Genes (26):
- TLX3 (T cell leukemia homeobox 3)
- LRP2 (LDL receptor related protein 2)
- PHOX2B (paired like homeobox 2B)
- HPCAL1 (hippocalcin like 1)
- TLX2 (T cell leukemia homeobox 2)
- RMRP (RNA component of mitochondrial RNA processing endoribonuclease)
- MYO1H (myosin IH)
- MUL1 (mitochondrial E3 ubiquitin protein ligase 1)
- CREBBP (CREB binding lysine acetyltransferase)
- EDN3 (endothelin 3)
- PRKN (parkin RBR E3 ubiquitin protein ligase)
- EIF4E (eukaryotic translation initiation factor 4E)
- CBLL2 (Cbl proto-oncogene like 2)
- BDNF (brain derived neurotrophic factor)
- SLC2A10 (solute carrier family 2 member 10)
- DBH (dopamine beta-hydroxylase)
- OPN1LW (opsin 1, long wave sensitive)
- COL4A5 (collagen type IV alpha 5 chain)
- PAG1 (phosphoprotein membrane anchor with glycosphingolipid microdomains 1)
- RET (ret proto-oncogene)
- ZEB2 (zinc finger E-box binding homeobox 2)
- ASCL1 (achaete-scute family bHLH transcription factor 1)
- PCBP4 (poly(rC) binding protein 4)
- KCNK5 (potassium two pore domain channel subfamily K member 5)
- GDNF (glial cell derived neurotrophic factor)
- TRIM11 (tripartite motif containing 11)
